Organism: Homo sapiens
Source: Probes & Drugs

Targets (8):
- AAK1 (AP2 associated kinase 1): biochemical pActivity 4.11
- BMP2K (BMP2 inducible kinase): biochemical pActivity 4.02
- STK16 (serine/threonine kinase 16): biochemical pActivity 4.82
- IRAK3 (interleukin 1 receptor associated kinase 3): biochemical pActivity 6.13
- EGFR (epidermal growth factor receptor): cellular pActivity 5.66
- RIPK2 (receptor interacting serine/threonine kinase 2): biochemical pActivity 5.31
- GAK (cyclin G associated kinase): biochemical pActivity 5.15
- NLK (nemo like kinase): biochemical pActivity 5.19

Compound: SGC-GAK1-1N
